# Infectious Myositis

Organism: Homo sapiens
Source: DisGeNET, curated associations
Class: Disease or Syndrome

Associated genes (5):
- IGHG1 (immunoglobulin heavy constant gamma 1 (G1m marker)): score 0.30; CTD; 1 papers
- IGHG2 (immunoglobulin heavy constant gamma 2 (G2m marker)): score 0.30; CTD; 1 papers
- IGKC (immunoglobulin kappa constant): score 0.30; CTD; 1 papers
- IL1RN (interleukin 1 receptor antagonist): score 0.30; CTD; 1 papers
- TARS1 (threonyl-tRNA synthetase 1): score 0.30; CTD; 1 papers

UMLS: C0158353
